# resistance to nickel

Organism: Schizosaccharomyces pombe
Source: PomBase single-locus phenotype annotations

An increased chemical resistance phenotype observed in the vegetative growth phase of the life cycle in which cells grow in the presence of a higher concentration of nickel ions than normal.

Genes whose perturbation gives this phenotype (2):
- mnr2 (vacuolar CorA family magnesium ion transmembrane transporter Mnr2): mnr2-GA1 (amino_acid_mutation, Not assayed or wild type, cell growth assay) PMID:16444015
- zhf1 (ER zinc importer, CDF family, Zhf1): zhf1delta (deletion, cell growth assay) PMID:11886869

Identifier: FYPO:0002588
Synonyms: resistance to nickel during vegetative growth; resistance to nickel ion; resistance to nickel ions; resistant to nickel
Parent terms: is a increased resistance to chemical during vegetative growth
